positive regulation of protein kinase C signaling
Canis lupus familiaris, Gene Ontology annotations

Any process that increases the frequency, rate, or extent of a series of reactions, mediated by the intracellular serine/threonine kinase protein kinase C, which occurs as a result of a single trigger reaction or compound.

Identifier: GO:0090037
Synonyms: positive regulation of protein kinase C signalling cascade
Parent terms: is a regulation of protein kinase C signaling; is a positive regulation of intracellular signal transduction
Regulates: positively regulates protein kinase C signaling
Aspect: biological process
Evidence codes: IEA electronic annotation

Genes annotated directly (2):
- DGKQ (diacylglycerol kinase theta): involved in, IEA
- EGFR (epidermal growth factor receptor): involved in, IEA
